Organism: Homo sapiens
Source: Enrichr library COVID-19 Related Gene Sets 2021
Set type: gene sets from coronavirus studies: infection signatures, host interactors and screen hits
Resource: https://maayanlab.cloud/covid19/

Genes (200):
ABLIM1 ADAT1 AHNAK2 AK4 ALYREF ANKRD1 APOBEC3C APPL1 ASB8 ASH1L ASPM ATP6V1A ATRX BBS5 BBX BLTP2 CASP2 CBX5 CCDC186 CCND1 CCNT1 CDC42EP5 CDC6 CDH1 CEP104
CEP350 CHD4 CISD1 CKAP4 CLCN5 CLDN2 CNNM3 CORO2A CP CRIM1 CRKL CSNK1G1 CTSO CYS1 DDX17 DEPDC7 DIS3L DNAJC22 DNAJC3 EFNB2 EHBP1 EIF5B ENTPD4 EP300 ERC1
F5 FAHD1 FAM111B FBXO33 FOLR1 FOXD1 FZD8 GALNT11 GINM1 GJB2 GLG1 GLIS3 GLTP GNG12 GNS GOLGA2 GPAM GRHL2 GTF2H3 GTF2I HAVCR1 HECTD1 HINT3 HOXC6 ICAM1
IFI6 IFT38 IGF1R INHBE IRAK1BP1 KBTBD6 KCNK6 KCTD12 KDM5A KIF1A KIF21A KIF3A KIF3B KPNA6 KPNB1 LARP1 LCE2B LIAS LIPH LPGAT1 LTN1 LYZ MECP2 MEIS2 MFHAS1
MLEC MXI1 MYH10 NCAPD2 NCOA3 NDRG3 NDUFS1 NFAT5 NHS NIPBL NOL9 NPW NRTN NUTF2 ORC1 PAPSS1 PAPSS2 PAQR8 PCSK5 PCYOX1 PDCD7 PDPK1 PIK3R1 PMCH POGK
PPP1R3D PPP1R9A PROSER3 PRPS2 PRRC2C PSD3 PSTPIP2 RASEF RASGEF1C RASSF6 RBBP5 RBM27 RBM41 REC114 RUNDC1 SAC3D1 SCRN1 SECISBP2L SEMA3E SGPP2 SH3RF1 SIKE1 SLC16A7 SLC47A1 SLX4IP
SMAD5 SMC3 SMC5 SMG1 SMIM10 SMURF2 SPAG9 SPAST SPC24 SRGAP2C ST3GAL1 STT3A SYNJ2BP TAF3 TAS2R9 TEAD1 TET1 TGFB1I1 THRB TLCD2 TMBIM6 TMC5 TMEM107 TMEM181 TNRC6B
TOP1 TP53 TPR TRAK2 TRIM16 TRIM59 TRUB2 TTC3 TULP4 UBN1 UCP2 UHMK1 USP10 UTP20 VPS13B WSB2 YY1 ZBED1 ZBED6 ZFP91 ZNF461 ZNF573 ZNF623 ZNF713 ZNF850

Set: SARS-CoV perturbation; 233 Down Genes from GEN3VA; Human bronchial epithelial 2B4 cells; Accession: GSE17400 Platform: GPL570; Entry 3
Study: GSE17400
